Organism: Homo sapiens
Source: miEAA, GO Annotations indirect mature

microRNAs (6):
hsa-miR-145-5p, hsa-miR-1-3p, hsa-let-7f-5p, hsa-miR-455-3p, hsa-miR-149-5p, hsa-miR-92a-3p

microRNA set: protein de-2-hydroxyisobutyrylase activity (GO:0160010)
